Organism: Danio rerio
Source: FishEnrichr library Phenotype GeneRIF Predicted zscore
Set type: genes predicted for the term from their co-expression with genes already linked to it

Genes (105):
acvr1l, acvr2ba, ajuba, akap12b, amotl2a, apela, arf1, asb11, aspm, bmp2b, bmp7a, bms1, bptf, brd2a, ccnd1, cdc25b, cdc6, cdt1, chd7, cnot8, ctbp1, ctcf, ctnna1, cxcr4a, cyp26a1,
ddx27, ddx39ab, ddx46, dkc1, dld, dtl, dvl2, elavl1a, epb41l5, esco2, etv4, eve1, ezh2, fbl, fgfr1a, foxa3, foxi1, fzd7b, gdf3, gpc4, grhl3, gspt1l, has2, hcfc1a, hdac1,
her1, her5, her7, id1, igf2bp1, lfng, lft1, mapk14a, metap2b, mych, nanog, ncapd2, ncaph, nipblb, noto, nucleolin, pak4, pnn, pou5f3, ptch2, pwp2h, rac1a, racgap1, rad21a, rarab,
rbmx, ror2, ryk, sae1, sall4, slc43a1a, smad5, smarca4a, smarcc1a, smo, snai1a, snu13b, snw1, sox11a, sox11b, sox3, ssrp1a, stm, tbxta, tcf3a, tdgf1, tnpo2a, tp53, ttk, uhrf1,
vangl2, vgll4l, vox, vrtn, wnt11

Set: CoPA
